GO term: regulation of axon regeneration
Species: Xenopus tropicalis
Database: Gene Ontology annotations
Description: Any process that modulates the frequency, rate or extent of axon regeneration.
Identifier: GO:0048679
Parent terms: is a regulation of response to external stimulus; is a regulation of neuron projection regeneration; is a regulation of response to wounding
Regulates: regulates axon regeneration
Aspect: biological process
Evidence codes: IEA electronic annotation

Genes annotated directly (1):
- stk24 (serine/threonine kinase 24): acts upstream of or within, IEA
